Relations of Homo sapiens ARFGEF2 in curated interaction databases, through Pathway Commons

ARFGEF2 interacts with AKAP10 (BioGRID) [PMID 35271311]; ANKMY2 (BioGRID) [PMID 26344197]; ARFGEF1 (IntAct/DIP/BioGRID/HPRD) [PMID 10716990, 19332778, 22084092, 35271311]; ARL1 (BioGRID) [PMID 35844135]; BRCA1 (BioGRID) [PMID 26831064]; BSG (BioGRID) [PMID 33961781]; C3orf18 (BioGRID) [PMID 33961781]; CD244 (IntAct/BioGRID) [PMID 26186194, 28514442]; CD40 (BioGRID) [PMID 33961781]; CD79B (IntAct/BioGRID) [PMID 28514442, 33961781]; CDC73 (BioGRID) [PMID 22863883]; CLEC2B (BioGRID) [PMID 33961781]; CLEC2D (BioGRID) [PMID 33961781]; CLEC4A (BioGRID) [PMID 33961781]; CLU (IntAct) [PMID 31413325]; CSGALNACT1 (IntAct/BioGRID) [PMID 26186194, 28514442, 33961781]; CSNK2B (BioGRID) [PMID 35271311]; CTDP1 (IntAct/BioGRID) [PMID 31240132]; CTNNB1 (BioGRID) [PMID 27162341]; CUL3 (BioGRID) [PMID 35563538]; CYB5B (BioGRID) [PMID 33961781]; DNAJB2 (BioGRID) [PMID 26186194]; DPY30 (BioGRID) [PMID 35271311]; DTNBP1 (BioGRID) [PMID 26186194]; EBAG9 (BioGRID) [PMID 34079125].
ARFGEF2 interacts with EDNRB (IntAct/BioGRID) [PMID 28514442, 33961781]; ELOVL5 (BioGRID) [PMID 34079125]; EXOC7 (BIND/IntAct/HPRD) [PMID 15705715]; FAM131B (IntAct/BioGRID) [PMID 28514442, 33961781]; FAM234A (BioGRID) [PMID 33961781]; FKBP2 (BioGRID) [PMID 12606707]; FLNA (BioGRID) [PMID 24089482]; FLNC (BioGRID) [PMID 22863883]; FPR1 (BioGRID) [PMID 33961781]; GABRB1 (HPRD) [PMID 15198677]; GABRB2 (HPRD) [PMID 15198677]; GABRB3 (HPRD) [PMID 15198677]; GPR17 (BioGRID) [PMID 33961781]; GPR182 (BioGRID) [PMID 33961781]; GYPB (IntAct/BioGRID) [PMID 28514442, 33961781]; GZMH (BioGRID) [PMID 33961781]; HAX1 (BioGRID) [PMID 33961781]; HLA-B (IntAct/BioGRID) [PMID 26186194, 28514442, 33961781]; HLA-C (BioGRID) [PMID 33961781]; HLA-E (BioGRID) [PMID 26186194]; HNRNPF (BioGRID) [PMID 35831314]; HPD (BioGRID) [PMID 31537781]; HRAS (BioGRID) [PMID 30639242]; HSPB8 (BioGRID) [PMID 33961781]; ICAM1 (IntAct/BioGRID) [PMID 28514442].
ARFGEF2 interacts with ITGA8 (BioGRID) [PMID 33961781]; KANK1 (DIP) [PMID 22084092]; KCNH4 (BioGRID) [PMID 33961781]; KIF21A (DIP) [PMID 22084092]; KLRB1 (BioGRID) [PMID 33961781]; KRT16 (BioGRID) [PMID 33961781]; KRT73 (BioGRID) [PMID 33961781]; LAMP2 (BioGRID) [PMID 34079125]; LAMP3 (IntAct/BioGRID) [PMID 28514442, 33961781, 34079125]; LAMTOR1 (BioGRID) [PMID 34079125]; LCOR (IntAct) [PMID 35914814]; LDLRAD4 (BioGRID) [PMID 26186194]; LRRC25 (BioGRID) [PMID 33961781]; LRRC31 (BioGRID) [PMID 33005030]; MADCAM1 (IntAct/BioGRID) [PMID 28514442]; MFSD4A (BioGRID) [PMID 33961781]; MGARP (BioGRID) [PMID 33961781]; MRAP2 (IntAct/BioGRID) [PMID 28514442, 33961781]; MRPL23 (BioGRID) [PMID 33961781]; MYCBP (IntAct/BioGRID) [PMID 16866877, 33961781, 35271311]; NHLH2 (BioGRID) [PMID 33961781]; NPTN (BioGRID) [PMID 33961781]; NRAS (BioGRID) [PMID 30639242]; NUP88 (BioGRID) [PMID 22863883]; NUP98 (BioGRID) [PMID 22863883].
ARFGEF2 interacts with OCIAD1 (BioGRID) [PMID 33961781]; OPALIN (BioGRID) [PMID 33961781]; ORAI1 (BioGRID) [PMID 33961781]; PAF1 (BioGRID) [PMID 22863883]; PBXIP1 (BioGRID) [PMID 33961781]; PDCD1 (IntAct/BioGRID) [PMID 28514442]; PDE3A (IntAct/DIP) [PMID 19332778]; PLEKHA4 (BioGRID) [PMID 31091453]; PNPLA2 (BioGRID) [PMID 21789191]; PPP1CC (IntAct/DIP) [PMID 17360629]; PRKAR1A (IntAct/DIP/BioGRID/HPRD) [PMID 12571360, 19332778]; PRKAR2A (BioGRID/HPRD) [PMID 12571360]; PRKAR2B (IntAct) [PMID 18625701]; PRMT6 (BioGRID) [PMID 33961781]; PRPF40A (BIND/IntAct/BioGRID/HPRD) [PMID 15231748]; PSMC6 (BioGRID) [PMID 35271311]; PSMD13 (BioGRID) [PMID 35271311]; PSMD2 (BioGRID) [PMID 35271311]; PSMD3 (BioGRID) [PMID 35271311]; PSMD4 (BioGRID) [PMID 35271311]; PSMD7 (BioGRID) [PMID 35831314]; RAB11A (BioGRID) [PMID 34079125]; RAB35 (BioGRID) [PMID 34079125]; RAB4A (BioGRID) [PMID 34079125, 37232246]; RAB7A (BioGRID) [PMID 34432599].
ARFGEF2 interacts with RAB9A (BioGRID) [PMID 34079125]; RAC2 (BioGRID) [PMID 31871319]; REC8 (HPRD) [PMID 12759374]; RFFL (BioGRID) [PMID 30659120]; RHOF (BioGRID) [PMID 31871319]; RHOJ (BioGRID) [PMID 31871319]; RICTOR (BioGRID) [PMID 35973513]; SDF4 (IntAct/BioGRID) [PMID 26186194, 28514442]; SGCA (BioGRID) [PMID 33961781]; SIGLECL1 (IntAct/BioGRID) [PMID 28514442, 33961781]; SLAMF1 (BioGRID) [PMID 26186194, 33961781]; SMC3 (HPRD) [PMID 12759374, 15125634]; SNW1 (IntAct/BioGRID) [PMID 20467437]; SPACA1 (BioGRID) [PMID 26186194]; STK16 (BioGRID) [PMID 33961781]; STX6 (BioGRID) [PMID 34079125]; STX7 (BioGRID) [PMID 34079125]; SYCP3 (HPRD) [PMID 12759374]; TGOLN2 (IntAct/BioGRID) [PMID 29568061, 35696571]; TMEM171 (BioGRID) [PMID 26186194]; TMEM9 (BioGRID) [PMID 33961781]; TMEM9B (IntAct/BioGRID) [PMID 28514442, 33961781]; TNFRSF1A (IntAct) [PMID 17276987]; TOP3B (BioGRID) [PMID 35748872]; TRIM25 (BioGRID) [PMID 29117863].
ARFGEF2 interacts with TRIM67 (BioGRID) [PMID 36215168]; TUBB6 (BioGRID) [PMID 33961781]; UPK2 (BioGRID) [PMID 33961781]; VASN (IntAct/BioGRID) [PMID 28514442]; VCP (BioGRID) [PMID 23383273]; VIRMA (BioGRID) [PMID 29507755]; VSIG4 (BioGRID) [PMID 33961781]; ZFPL1 (BioGRID) [PMID 34079125]; ZRANB1 (BioGRID) [PMID 35944360].